Organism: Xenopus tropicalis
Source: Gene Ontology annotations
Aspect: molecular function
Evidence codes: IBA biological aspect of ancestor; IEA electronic annotation

Genes annotated directly (1):
- galm: enables, IEA; IBA

GO term: aldose 1-epimerase activity
Catalysis of the reaction: alpha-D-glucose = beta-D-glucose. Also acts on L-arabinose, D-xylose, D-galactose, maltose and lactose.
Identifier: GO:0004034
Parent terms: is a racemase and epimerase activity, acting on carbohydrates and derivatives
